Organism: Homo sapiens
Source: Harmonizome dataset CTD Gene-Chemical Interactions
Set type: chemical
Association: gene-chemical associations by manual literature curation
Measurement: association by literature curation

Genes (23):
ICAM1 IL7R CRH HSD3B2 VCAM1 HSD11B2 PPARG BCL2 SERPINA6 RB1 NR3C1 IL10 CDKN2B CDKN2A CDKN1A CDKN1B IL1B DIO2 HSD11B1 GSTT1 TNF CASP3 CCL20

Set: Glucocorticoids
Glucocorticoids are a class of steroid hormones that regulate a variety of physiological processes, in particular control of the concentration of glucose in blood. (Chemical Entities of Biological Interest Ontology, CHEBI_24261)
Link: http://ctdbase.org/detail.go?type=chem&acc=D005938
